Organism: Aspergillus nidulans FGSC A4
Source: Gene Ontology annotations
Aspect: molecular function
Evidence codes: IEA electronic annotation; ISS sequence or structural similarity

Genes annotated directly (3):
- ANIA_01104 (mitochondrial-processing protease subunit alpha): contributes to, IEA
- ANIA_00747: enables, IEA | contributes to, IEA
- sec11: enables, IEA; ISS

GO term: signal peptidase activity
An endopeptidase that cleaves a hydrophobic, N-terminal signal or leader sequences from mitochondrial, secreted and periplasmic proteins.
Identifier: GO:0009003
Parent terms: is a endopeptidase activity
